HOXC10 (homeobox C10)
Homo sapiens, DoRothEA, low-confidence levels D and E

Confidence scale: A (highest, curated) to E (lowest, predicted from motifs or co-expression)

Confidence E, negative mode of regulation (1):
HOXB8

Confidence E, positive mode of regulation (505):
AARSD1, ACTA1, ACVR2A, ADAMTSL1, ADAR, ADGRV1, AKAP3, AKR1D1, AMOTL2, AMPD1, ANGPT1, ANGPTL1, ANK2, ANTXRL, AP1G1, AP2B1, APLF, APOBEC2, APOD, ARHGAP11B, ARHGAP28, ARHGAP29, ARHGEF7, ARLN, ARPP21,
ATP10D, ATP11B, ATP13A5, ATP2A1, ATP5F1A, ATXN2L, AURKC, AVEN, AVL9, AZI2, B3GNT5, BMERB1, BMPR1B, BOC, BORCS8-MEF2B, BRIP1, BUD23, C10orf71, C1orf185, CABLES1, CACNA1D, CACNA1S, CACNB4, CACNG1, CALHM5,
CALML5, CAPS2, CASK, CASP14, CC2D2A, CCDC177, CCDC181, CCDC80, CCDC88A, CCL28, CCT3, CD40LG, CDADC1, CDC42BPB, CDH7, CEBPE, CELA2B, CELSR2, CHD2, CHD9, CHODL, CKM, CLCA2, CLDND1, CLNK,
CNOT11, CNTN6, COL18A1, COL3A1, COPS8, COX4I1, CPLANE1, CPNE8, CRLS1, CRYGN, CSDE1, CSNK1A1, CSRP3, CT47A1, CT47A12, CT47A2, CT47A3, CT47A6, CT47A7, CT47A9, CT47B1, CXCL9, CXorf58, CYLD, CYSLTR1,
CZIB, DBR1, DCD, DCP1B, DDN, DENND2B, DES, DGCR6, DGCR6L, DHRS7C, DLAT, DMD, DNAH6, DNAJC19, DNAJC30, DOCK10, DOCK8, DPT, DPYSL3, DST, DYDC2, DYRK4, EDC4, EEF1A1, ELP3,
EMC3, EMC8, EMC9, EML1, EN1, EPRS1, EXOC8, EYS, F11, F11R, FABP3, FABP6, FAM181A, FAT4, FAXC, FBXL13, FBXO7, FDCSP, FFAR3, FGD5, FKBP15, FLG2, FLNC, FRMD6, FRRS1,
FYB2, FYCO1, G6PD, GAS2, GDF7, GFRA1, GGCT, GHR, GLIS3, GMPR2, GNAT1, GNB4, GNPTAB, GON4L, GPR32, GRAP2, GREB1, GSN, GSTP1, GTF2H1, GUCA2B, HAUS1, HBS1L, HJV, HNMT,
HOXA10, HOXA11, HOXA9, HOXB3, HOXB5, HOXC11, HOXC13, HOXC4, HOXC6, HOXC8, HOXC9, HSD17B12, IBTK, ICE2, IGSF3, IKBKG, IL2, IL36RN, IL6ST, INTS7, IPO8, IQCF5, JAKMIP1, KBTBD12, KCNE4,
KCNIP4, KCTD3, KDM6A, KIAA1328, KIAA1586, KIAA2013, KLHL24, KLHL3, KLHL40, KPLCE, KPRP, KRT1, KRT14, KRT2, KRT25, KRT77, KRTAP11-1, KRTDAP, LARP1B, LARP4, LCE1B, LCE1D, LCE2B, LCE3E, LGALS7B,
LGALS8, LMBR1, LMO3, LMOD2, LORICRIN, LRBA, LRP1B, LRRIQ1, LYST, MACF1, MAP3K13, MAP3K19, MAP3K4, MAPDA, MARCHF10, MARK2, MB, MBD5, MEF2A, MEP1B, METTL13, MGAM2, MGAT4D, MIDEAS, MPHOSPH9,
MRO, MRPL51, MRPS18C, MSGN1, MTRNR2L5, MYB, MYBPC1, MYBPC2, MYEF2, MYF6, MYH1, MYH2, MYH7, MYL1, MYL11, MYL2, MYO16, MYO18B, MYOD1, MYOM3, MYOT, MYPN, N4BP2L2, NAA60, NCAPD2,
NCLN, NCR1, NDRG1, NEB, NEDD8, NEK4, NMD3, NMNAT3, NOAZFP, NRAP, NRK, NUCB2, NUP35, NUSAP1, NXT2, ODAD2, OIP5, OLFML2B, OMG, OPCML, OPLAH, OR2T2, OR2T35, OR4D5, OR4F15,
OR56A5, OR5AK2, OR8B2, OR9I1, OXR1, PACRGL, PCBP3, PCCA, PCDHA11, PDE10A, PGAM4, PHACTR3, PHKG2, PHLDB2, PHYKPL, PIP4K2A, PIP4P1, PISD, PITHD1, PLAC1, PLET1, POLE4, PPDPFL, PPL, PPP1R11,
PPP1R12A, PPP1R27, PPP1R3A, PPP4R3A, PPP5C, PRDM6, PRH1, PROCR, PROM2, PRSS1, PRSS23, PSAP, PSAPL1, PSEN2, PTK2B, PTP4A1, PTPRE, PYCR2, PYGO1, RANBP3, RBFOX1, RBM25, RBM26, RCHY1, REPIN1,
RFFL, RFPL4A, RGL2, RGS21, RGS22, RIMKLA, RIMS1, RIMS2, RMDN2, RPL3L, RPL5, RPP21, RPS12, RPS24, RPS4Y1, RXRG, RYR1, SBSN, SCN11A, SCNN1A, SEMA6A, SERPINA12, SERPINB12, SERPINB6, SERPINB7,
SEZ6L, SGIP1, SH3BP1, SHOC2, SIDT1, SIM1, SLC1A3, SLC27A2, SLC2A5, SLC30A5, SLC31A1, SLC35E3, SLC3A2, SLC43A3, SLCO1A2, SLN, SMARCC1, SMG1, SMKR1, SMOX, SMR3A, SMR3B, SMYD1, SMYD3, SNAI3,
SOX6, SPAG9, SPATA3, SPDL1, SPON1, SPRR2D, SPRR2F, SRPK1, SRPK2, SRPRB, SRPX2, ST18, ST7L, STEAP2, STIM1, STK31, STX1B, SYCP3, TAF7L, TAL1, TANC2, TAOK3, TAS2R1, TAS2R8, TBC1D23,
TBX15, TCERG1, TENT4B, TEX11, TGIF1, THOC5, THSD7A, THYN1, TIMM13, TJP2, TLR3, TMEM131L, TMEM170A, TMEM200A, TMEM217, TMX3, TNFSF10, TNFSF13B, TNFSF4, TNNC2, TNNI2, TNNT1, TPP1, TPX2, TRDN,
TRIM21, TRIM44, TRIM51, TRIM54, TRPM8, TSACC, TSGA10, TSHZ2, TSTD3P, TTC23, TTC32, TTPA, TYW5, UBE2U, UBR1, UBR4, UGT1A8, UGT2B15, UGT2B17, UIMC1, UNG, USP53, USP54, VPS13A, WDR64,
WEE2, WWP2, XIRP1, XIRP2, XPO7, XRN1, YJU2B, YLPM1, YTHDF2, ZNF100, ZNF273, ZNF43, ZNF431, ZNF454, ZNF484, ZNF493, ZNF564, ZNF611, ZNF681, ZNF709, ZNF714, ZNF716, ZNF729, ZNF735, ZNF75A,
ZNF781, ZNF839, ZNF85, ZNF92, ZRANB1
